Organism: Homo sapiens
Source: Orphanet rare diseases and associated genes

Associated genes (1):
- ANTXR2 (ANTXR cell adhesion molecule 2): disease-causing germline mutation(s), PMID:14508707

Disease: Infantile systemic hyalinosis
Identifier: ORPHA:2176
Parent terms: is a Hyaline fibromatosis syndrome; is a Rare developmental defect with skin/mucosae involvement
